Organism: Homo sapiens
Source: SMPDB, Enrichment Map gene sets

Genes (20):
COL1A1, F10, F11, F12, F13A1, F13B, F2, F3, F5, F7, F8, F9, FGA, FGB, FGG, GGCX, KLKB1, PLAT, PLG, VKORC1

Pathway: Aprotinin Action Pathway
Identifier: SMP0000288
